Organism: Homo sapiens
Source: Enrichr library GO Biological Process 2026
Set type: genes annotated to a Gene Ontology biological process
Resource: http://www.geneontology.org/

Genes (14):
ABCA2, B4GALT5, B4GALT6, CADM4, CFH, CLU, CNTNAP1, GPM6B, HES5, MYRF, PLP1, PTEN, SOX10, TENM4

Gene list: Central Nervous System Myelination (GO:0022010)
